# ZKSCAN7 (zinc finger with KRAB and SCAN domains 7)

Organism: Homo sapiens
Source: ChEA3 tissue library, adipose
Content: genes co-expressed with the factor in samples of this tissue

Co-expressed genes (300):
MOCS3, SENP8, FSIP1, SLC50A1, MGAT2, DUSP19, CHRNA5, CSNK2A1, FAM86C1P, CTD-2331H12.8, ORAI3, RPL7L1, SNUPN, CENPN, GNB5, RCN1, SLC25A1P5, H1-12P, FAM187A, SORD2P, TMEM231, RP11-27I1.4, KLHL42, MANEAL, CENPBD2P,
CSNK1G1, PRIM2, LRRC37A15P, MED27, RIOX1, BRD3OS, CHSY3, KCTD21, RBM4B, ADSL, FAM86DP, PMM2, H2BP2, NMNAT1, SVIL2P, MBLAC1, FAM216A, PALB2, CACFD1, STAM, OVCA2, AC025335.1, TXNL4B, EXO5, FAM86HP,
ZNF969P, FKBP4, ATG101, IQCC, LINC03124, ZNF468, ZNF629, AC093724.2, ZFTA, MKRN3, RP11-15H20.8, ELOA, RXYLT1, RPS11P6, RP11-467J12.4, EAF1, RAET1G, TANGO6, BMS1, PARG, PIGBOS1, TINCR, SMIM31, TSGA13, MIPEP,
H2BC12, RP11-274B21.13, IQANK1, ZNF57, WASHC2EP, C16orf46, TMEM191C, SORD, MAZ, GUSBP2, SYNJ2BP-COX16, RP11-264F23.1, BRI3BP, ZNF702P, MYADML2, POLDIP2, FUT4, KDM8, SLC30A5, RCL1, HDX, SPNS1, RPL23AP53, DLGAP2, FBXL22,
RAB3A, NBDY, FRRS1L, TMED7-TICAM2, FBXW8, RP11-10K17.3, KPNA6, ZNF583, WDR77, NT5C1B, ALKBH6, DFFA, RP11-505K9.4, CH17-478G19.2, KCNC2, ZCCHC18, SEMA4G, TSTD3P, RNF2, RP11-515E23.1, U47924.6, EMG1, DESI1, CDC42EP3, NIFK,
RP11-1415C14.4, PARGP1, ZC3H10, SLC25A51, MTERF1, SNAPC1, RP11-89K11.1, CYP17A1, ZC3H12B, AP000304.12, MED6, GPR158, RP11-111F5.5, PHKG2, ZNRF2P2, GPR162, LRRC74BNL, NARS2, NDUFV2P1, HSPA14, MATN1, MRPS31P4, ATE1OSP, LINC00680, RP11-453E17.3,
CARD14, RGS8, HSD3B1, KIF9, RNF32, MISFA, VMA12, NOL10, GABRG3, FAM182B, H3-7, CENPBD1P, ZNF883, NOP14, CHFR, ALX3, TIRAP, RP11-507M3.1, FAM86FP, ZNF174, RP11-611O2.3, SLC6A17, MUC22, FER1L5, SNX18P26,
TGFBR3L, ZNF785, RPSAP41, ZNF543, CH17-13I23.3, ST3GAL1P1, RP11-586D19.1, ZNF605, SRP54-AS1, RP11-43F13.1, NKX6-2, PEX5L, FGF14, CCDC181, C6orf47, WASHC2FP, HMGB1P35, GPR37L1, MRPL36, RP11-96L14.7, IQCH, GPR61, RP11-145E5.5, RP11-1277A3.2, TRIM17,
KIAA1191, SMIM10L2B, RUNDC3A, ZNF544, CTNNA2, SUV39H1, SCN1A, CHST4, RPL13AP7, CCL27, H3P4, SYNE4, SYT13, ALPP, SMURF2P1, RP11-464D20.2, ERICH6, AC092835.2, ATP10D, MYL6B, METTL15, EIF2AK3, LRTM3, ADAMTS7P4, CDX1,
SPECC1L-ADORA2A, RP11-346J10.2, CDC123, AC023908.1, ZSCAN5A, C3orf38, CFAP20, RP11-65B7.2, AC093642.5, FLVCR2, CPT2, STRIP1, HNRNPCP2, RP11-74C1.2, ADAM21, FAM161B, ZFP90, BMS1P4, ARMH4, DNAAF4, ABHD16A, ANKFN1, AMMECR1L, RP11-1280N14.3, CDIPTOSP,
POLR1H, LINC00674, RP11-466F5.6, FHAD1, TTC6, CSPG4P5, RP11-55J15.2, ALDH3B1, RP11-104G3.2, DNAI4, AC108938.5, AC005779.2, RP11-407P15.1, TUNAR, KCNJ10, RP4-614O4.11, AASDHPPT, SERGEF, NUP37, ZRANB1, RP11-52B19.10, NR2E3, CTD-2547E10.6, PDPK2P, BANP,
RP11-727A23.1, ZNF718, DNAH14, YTHDF3, GOLM2, PDE4DIPP4, TDH, RP11-425L10.1, FBXL19, TMEM191B, MLIP, ZCCHC17, AC007389.1, CCDC192, CH17-270A2.2, RP11-343C2.9, EIF2B2, AKAP17BP, MIPEPP3, UCHL3, HECW1, PYY, RP3-454G6.2, RBFOX1, TPBGL
